# protein localization to mitochondrion (GO:0070585)

Organism: Homo sapiens
Source: miEAA, GO Annotations indirect mature

microRNAs (216):
hsa-miR-5010-5p, hsa-miR-301a-3p, hsa-miR-519a-3p, hsa-miR-135b-5p, hsa-miR-6741-3p, hsa-miR-6802-3p, hsa-miR-146a-5p, hsa-miR-6753-5p, hsa-miR-17-5p, hsa-miR-3666, hsa-miR-195-5p, hsa-miR-548f-5p, hsa-miR-3616-3p, hsa-miR-106b-5p, hsa-miR-655-3p, hsa-miR-6883-5p, hsa-miR-4520-3p, hsa-miR-3150a-3p, hsa-let-7e-5p, hsa-miR-497-5p, hsa-miR-656-3p, hsa-miR-6837-3p, hsa-miR-424-5p, hsa-miR-6758-3p, hsa-miR-6752-5p,
hsa-miR-4640-5p, hsa-miR-582-5p, hsa-miR-431-5p, hsa-miR-6733-5p, hsa-miR-1343-5p, hsa-miR-1307-3p, hsa-miR-374c-5p, hsa-miR-1304-3p, hsa-miR-3175, hsa-miR-939-5p, hsa-miR-186-5p, hsa-miR-1202, hsa-miR-7110-5p, hsa-miR-6832-5p, hsa-miR-548g-5p, hsa-miR-4755-3p, hsa-miR-6794-3p, hsa-miR-335-5p, hsa-miR-1178-5p, hsa-miR-19a-3p, hsa-miR-130b-3p, hsa-miR-4632-5p, hsa-miR-1249-5p, hsa-miR-10b-5p, hsa-miR-4525,
hsa-miR-6785-5p, hsa-miR-6797-5p, hsa-miR-6763-5p, hsa-miR-1275, hsa-miR-101-3p, hsa-miR-6887-3p, hsa-miR-3153, hsa-miR-526b-3p, hsa-miR-3138, hsa-miR-149-3p, hsa-miR-2467-3p, hsa-miR-4423-5p, hsa-miR-106a-5p, hsa-miR-548aj-5p, hsa-miR-603, hsa-miR-4665-5p, hsa-miR-548n, hsa-miR-205-5p, hsa-miR-519b-3p, hsa-miR-3944-5p, hsa-miR-575, hsa-miR-4430, hsa-miR-1238-3p, hsa-miR-4695-5p, hsa-miR-6501-5p,
hsa-miR-6754-5p, hsa-miR-4786-5p, hsa-miR-103a-3p, hsa-miR-661, hsa-miR-483-5p, hsa-miR-3941, hsa-miR-454-3p, hsa-miR-4270, hsa-miR-548s, hsa-miR-4726-5p, hsa-miR-450a-2-3p, hsa-miR-6739-5p, hsa-miR-637, hsa-miR-1-3p, hsa-miR-193a-5p, hsa-miR-1182, hsa-miR-1301-3p, hsa-miR-4317, hsa-miR-1303, hsa-miR-7111-5p, hsa-miR-6076, hsa-miR-34a-5p, hsa-miR-143-5p, hsa-miR-4436b-3p, hsa-miR-6858-3p,
hsa-miR-7843-5p, hsa-miR-2110, hsa-miR-571, hsa-miR-15b-5p, hsa-miR-670-3p, hsa-miR-20b-5p, hsa-miR-608, hsa-miR-6762-5p, hsa-miR-5584-5p, hsa-miR-193b-3p, hsa-miR-16-5p, hsa-let-7a-5p, hsa-miR-6838-5p, hsa-miR-6857-5p, hsa-miR-5693, hsa-miR-3652, hsa-miR-6827-5p, hsa-miR-449a, hsa-miR-423-5p, hsa-miR-4667-3p, hsa-miR-10a-5p, hsa-miR-3187-3p, hsa-miR-30a-5p, hsa-miR-155-3p, hsa-miR-7113-5p,
hsa-miR-921, hsa-miR-548aw, hsa-miR-4282, hsa-miR-519c-3p, hsa-miR-6891-3p, hsa-miR-1468-3p, hsa-miR-744-3p, hsa-miR-20a-5p, hsa-miR-34c-5p, hsa-miR-107, hsa-miR-765, hsa-miR-4739, hsa-miR-6797-3p, hsa-miR-4284, hsa-miR-519d-3p, hsa-miR-421, hsa-miR-19b-3p, hsa-miR-3174, hsa-miR-3135b, hsa-miR-6807-3p, hsa-miR-6072, hsa-miR-5006-5p, hsa-miR-891a-3p, hsa-miR-362-3p, hsa-miR-3650,
hsa-miR-26b-5p, hsa-miR-130a-3p, hsa-miR-625-5p, hsa-miR-92a-3p, hsa-miR-198, hsa-miR-217-5p, hsa-miR-1207-5p, hsa-miR-548x-5p, hsa-miR-4772-3p, hsa-miR-4441, hsa-miR-6771-3p, hsa-miR-6735-5p, hsa-miR-4723-5p, hsa-miR-4728-5p, hsa-miR-588, hsa-miR-6845-5p, hsa-miR-583, hsa-miR-3678-3p, hsa-miR-329-3p, hsa-miR-4676-5p, hsa-miR-5698, hsa-miR-4651, hsa-miR-6852-5p, hsa-miR-6842-5p, hsa-miR-193b-5p,
hsa-miR-5697, hsa-miR-4756-5p, hsa-miR-3620-3p, hsa-miR-6073, hsa-miR-6825-5p, hsa-miR-4779, hsa-miR-6890-3p, hsa-miR-1321, hsa-miR-6870-5p, hsa-miR-4684-5p, hsa-miR-6721-5p, hsa-miR-8485, hsa-miR-4435, hsa-miR-93-5p, hsa-miR-6836-5p, hsa-miR-6865-3p, hsa-miR-1283, hsa-miR-4662a-5p, hsa-miR-6810-5p, hsa-miR-4719, hsa-miR-484, hsa-miR-4763-3p, hsa-miR-6090, hsa-miR-4259, hsa-miR-3614-3p,
hsa-miR-582-3p, hsa-miR-3972, hsa-miR-1910-5p, hsa-miR-15a-5p, hsa-miR-449b-5p, hsa-miR-6504-3p, hsa-miR-1251-3p, hsa-miR-30c-5p, hsa-miR-3613-3p, hsa-miR-301b-3p, hsa-miR-4295, hsa-miR-1324, hsa-miR-6879-5p, hsa-miR-6132, hsa-miR-6732-5p, hsa-miR-155-5p
